Organism: Homo sapiens
Source: Rat Genome Database disease ontology annotations
Evidence codes: IAGP association of genotype and phenotype

Genes annotated directly (1):
- SQSTM1 (sequestosome 1): IAGP from OMIM; IAGP from ClinVar PMID:11473345; IAGP from ClinVar PMID:14584883; 7 more

Disease: frontotemporal dementia and/or amyotrophic lateral sclerosis 3
An amyotrophic lateral sclerosis that has material basis in mutation in the SQSTM1 gene on chromosome 5q35.
Identifier: DOID:0110068
Synonyms: FTDALS3
Parent terms: is a genetic disease; is a Frontotemporal Dementia and/or Amyotrophic Lateral Sclerosis
